# vacuolar lumen

Organism: Saccharomyces cerevisiae S288C
Source: Gene Ontology annotations
Aspect: cellular component
Evidence codes: EXP inferred from experiment; IBA biological aspect of ancestor; IDA direct assay; IEA electronic annotation; IGI genetic interaction; IMP mutant phenotype

The volume enclosed within the vacuolar membrane.

Genes annotated directly (12):
- CPS1 (Gly-Xaa carboxypeptidase): located in, IDA PMID:17543868
- SMF2 (divalent metal ion transporter SMF2): located in, IEA
- SNA3 (Sna3p): located in, IEA
- ATH1 (alpha,alpha-trehalase ATH1): located in, EXP PMID:17475771; EXP PMID:19703229; IEA
- RNY1 (ribonuclease T2): located in, IEA
- PPN2 (putative serine/threonine-protein phosphatase): located in, IDA PMID:28302909
- PRC1 (carboxypeptidase C PRC1): is active in, IGI with ATG42 PMID:29514932; IMP PMID:29514932 | located in, EXP PMID:14562095; EXP PMID:23708375; IEA
- ATG15 (triglyceride lipase ATG15): is active in, IBA | located in, IDA PMID:11566994; IDA PMID:12499386
- STE3 (Ste3p): located in, IDA PMID:17543868
- APE4 (aspartyl aminopeptidase): located in, EXP PMID:17651441; EXP PMID:21343297; IEA
- PRM6 (pheromone-regulated K(+) transporter PRM6): located in, EXP PMID:23204190; IEA
- ATG42 (carboxypeptidase C): is active in, IGI with PRC1 PMID:29514932 | located in, IEA

Further genes annotated to more specific terms (10):
SNA4, TOS7, YIL089W, PRB1, GAP1, TFS1, RIM9, YSP3, DSC3, NPC2

Identifier: GO:0005775
Parent terms: is a intracellular organelle lumen; part of vacuole
Child terms with annotated genes: fungal-type vacuole lumen (16)
